EMX1 (empty spiracles homeobox 1)
Homo sapiens, TransmiR v3, ChIP-seq

Level 1: binding at a predicted promoter (6):
hsa-mir-5087, hsa-mir-12136, hsa-mir-7-3, hsa-mir-10396a, hsa-mir-3648-2, hsa-mir-5188

Level 2: binding at a promoter supported by high-throughput data (3):
hsa-mir-1539, hsa-mir-4512, hsa-mir-937
